# KYSE-180

Organism: Homo sapiens
Source: Enrichr library DepMap CRISPR GeneDependency CellLines 2023
Set type: genes whose CRISPR knockout reduces the fitness of a cancer cell line
Resource: https://depmap.org/

Genes (467):
BRCA2, MRM2, H3C3, SLC33A1, EIF5AL1, RPL41, XPNPEP3, REV3L, ORC3, ENO1, PTDSS1, NARS2, CUL2, CAPRIN1, POLG2, NDUFV1, BARD1, GET1, C1QBP, MTRF1L, HSD17B12, PC, DDX1, MAPRE1, TAPT1,
COX6C, LRRC37A2, TFB1M, MRPL30, MRPL23, RIF1, TAF6L, MRPL15, LARS2, TEFM, TRMT6, MRPS6, STX4, NDUFA3, EME1, MRPL46, VTI1B, C18ORF21, AIFM1, CAD, DLST, FASTKD4, MRPL47, UQCC1, HTRA2,
HSF1, NSMCE1, UBE2K, PNISR, TUFM, KCNK4, TDP2, MRPL16, NME6, SNRPA, LIG3, MRPL58, COQ2, HAX1, DHODH, MRPL18, NDUFA6, MTFMT, NUP58, FAAP100, EPOP, COX10, NDUFB8, KDM8, XXYLT1,
COA3, BIRC2, MUS81, PET117, GFM1, ATP5MG, NSMCE2, INTS14, RBM10, UTP14A, MRPL44, ERBB2, H2AC8, TNPO1, YME1L1, CARS2, TADA3, COQ7, INHBE, CYC1, UBR5, ACACA, AURKAIP1, TSLIG3B, DICER1,
PDSS1, UBA6, SLC39A10, GATC, NUBPL, USP14, HECTD3, MRPL28, UBAP2L, C1D, NDUFB4, REXO2, MRPL3, PDCD6, METTL17, ANKRD49, GTPBP8, PSMG1, DCTN1, MRPL20, SLC4A7, UQCC2, TXNRD1, ATP5ME, MTG1,
PSTK, SLC30A9, COXFA4, MRPL19, PPA2, CLK2, LST1, GLRX5, BIRC6, TAFAZZIN, MIX23, PARN, MPV17L2, FARS2, TRIT1, CCDC88B, HARS2, DPH1, FAAP24, CMC1, GJA3, HEXIM1, UQCRB, MRPL12, SHLD1,
FASTKD5, ZC3H4, CWC25, PPIH, SMARCA4, CD151, MRPS33, RILP, TACC3, AARS2, THOC6, MRPS35, FBXL18, SPATA31A7, RPUSD4, NDUFA5, COG4, RPRD2, GOLGA8R, JMJD6, COMTD1, GTF3C6, WDR4, CIRSR, COX18,
RPRD1B, KIAA1143, COASY, POLG, UQCR10, ZNF143, NDUFA1, MRPS27, BRAT1, BAP1, STRIP1, SCG5, COQ5, EFR3A, LENG1, NFATC2IP, HCCS, CIT, TWNK, MRPL13, DIDO1, COX14, MIPEP, SAP130, MRPL2,
TMEM53, PRDM10, NSUN4, KATNB1, GRSF1, PALB2, UQCR11, POLR2M, CCDC137, ZNHIT1, PGLS, XYLT2, NGRN, NFE2L2, HEMK2, NAF1, SNRNP48, MRPS15, TP63, EIF5B, SDHAF2, TIMM17A, ATP5PO, PCNT, THRAP3,
SMARCD1, ATP5PF, RTN4IP1, FOSL1, HSD17B10, CEP55, MTIF2, ISCA1, MICOS10, CDK6, HMBS, SCO2, POLR1G, H2BC3, VEZT, MCAT, GPI, METTL1, NDUFAF3, COG7, WDR73, MRPS2, COX19, CEP97, ALX3,
MYBL2, YBEY, GTPBP10, SUCO, IMPDH2, BMPR1A, UQCC3, SLC7A1, DARS2, PTBP1, XRCC2, MCMBP, ADAT2, NDUFV2, WARS2, CEP43, NDUFS1, RSAD1, PDCD5, CCDC51, HNRNPD, AASDHPPT, PITRM1, CPOX, SHLD2,
SCAF1, GATB, F11R, RFWD3, HUS1, COA6, G6PD, AMBRA1, ZNF236, NDUFS7, NAA35, DCPS, MTRFR, OLFML3, PEX11B, TWF1, EXT2, TIMM8A, MRPS28, IBA57, MRPS25, NDUFA2, ICE2, TKT, CARM1,
FLII, ZFAND5, SLC16A1, SLIRP, IMMT, NDUFAF7, CDIN1, FOXRED1, NDUFA10, HK2, ATXN10, ZC3H3, SCNM1, MRPS26, TMEM242, LRRC37B, RCC1L, GMNN, RPIA, MRPS31, HDAC1, NDUFB11, RSRC2, PRKRIP1, TRUB2,
SHISAL2A, ERBB3, SEPSECS, FIG4, NASP, NDUFA13, ILK, MRPL48, DMAC1, UQCRQ, TPRKB, MRE11, BOLA3, MRPS7, NOA1, PCM1, MIMS1, TAF1D, NDUFA9, NDUFB2, FIS1, MRPL40, ELOF1, PRCC, XRCC4,
PABIR1, NDUFB6, PTCD1, HECTD1, RARS2, PRPF39, COX5B, CFAP410, COX4I1, CTC1, RNF168, RELA, RMND1, TRMT10C, TOR2A, RMI2, DPH2, FBLIM1, DDX28, LLPH, KRT33A, C9orf78, NUTM2A, HNRNPA1, COA5,
KCNJ9, SLC25A26, CDK8, SCO1, COA7, MRM3, ZNF593, EARS2, TSFM, PDCD6IP, OR4N2, CEP85, MRPL22, RBFA, DNLZ, MRPL51, MRPS9, SLC25A28, CNOT9, SLC2A1, TOMM70, PARL, STN1, PDE12, NDUFS2,
QRSL1, WAPL, ARPP19, UBE2S, C1QTNF4, EIF3L, RPP25L, COX6B1, UMPS, CENPX, MRPL17, ISYNA1, HIGD2A, ADAT3, BRMS1, NDUFA8, MRPL14, CAMLG, ERAL1, BCS1L, MRPL24, MRPS17, ZFC3H1, TRMT61A, SVBP,
HSPA14, SLC3A2, SLC31A1, ASCC3, TEN1, CFAP57, MRPL50, NDUFC1, NDUFS3, PRORP, RPUSD3, OTUD5, SLC35B2, MBTPS2, STOML2, PHF12, COX8A, CLPB, DDA1, TSEN34, GCN1, RPE65, GLMN, VMA21, LYSET,
TUBE1, PRUNE1, HNRNPA2B1, NME2, COX11, TRNAU1AP, LARP1, MT2A, CCDC12, SLX4, ALG8, MTCH2, PYURF, MRPS18B, DHX30, SSBP1, MRPS18C
